Gene list: Influenza A Virus, H10N8 Subtype
Species: Homo sapiens
Database: Enrichr library PhenGenI Association 2021
Set type: genes mapped to variants associated with a trait
Resource: https://www.ncbi.nlm.nih.gov/gap/phegeni

Genes (9):
GUCY1A1, NAALADL2, PGBD3P1, ZFYVE28, MAML2, TAFA2, SLC35F4, PRAG1, MTND1P22
